Organism: Homo sapiens
Source: Enrichr library DisGeNET
Set type: genes associated with a disease
Resource: https://www.disgenet.org

Genes (27):
ABCG1, ADGRD1, ANK3, CAMTA1, CLVS1, CTNND2, DCTN1, IDE, INPP4B, ITGA9, KCNMB2, KCNMB2-AS1, KRT18P55, LINC00351, MOBP, OLFM4, OPCML, PSD3, SARM1, SLC9A9, SNCG, SOD1, SOD2, UNC13A, VEGFA,
VPS54, ZFYVE26

Gene set: AMYOTROPHIC LATERAL SCLEROSIS 1, AUTOSOMAL RECESSIVE
